Bombyx mori nucleopolyhedrovirus: curated Gene Ontology annotations
Source: UniProt-GOA
Evidence codes: EXP inferred from experiment; IPI physical interaction; ISS sequence or structural similarity

protein binding (molecular function, GO:0005515)
- iap2 (RING-type domain-containing protein): enables, IPI with UniProtKB:A0A8R1XGR4 PMID:23416298

host cell nucleus (cellular component, GO:0042025)
- CG30 (Zinc finger protein CG30): located in, EXP PMID:23507307

viral genome replication (biological process, GO:0019079)
- IE1 (Trans-activating transcriptional regulatory protein): involved in, ISS
- POL (DNA polymerase): involved in, ISS
